G-protein beta-subunit binding
Xenopus tropicalis, Gene Ontology annotations

Binding to a G-protein beta subunit.

Identifier: GO:0031681
Synonyms: G-beta protein subunit binding
Parent terms: is a protein binding
Aspect: molecular function
Evidence codes: IBA biological aspect of ancestor; IEA electronic annotation

Genes annotated directly (6):
- dact3 (dishevelled binding antagonist of beta catenin 3): enables, IEA
- gng13 (guanine nucleotide binding protein (G protein), gamma 13): enables, IEA
- gng2 (guanine nucleotide binding protein (G protein), gamma 2): enables, IEA
- oprm1 (opioid receptor, mu 1): enables, IBA
- rasd1 (ras related dexamethasone induced 1): enables, IBA
- rasd2 (RASD family member 2): enables, IBA

Genes annotated directly: enables, IEA; IBA (9):
- gng4 (guanine nucleotide binding protein (G protein), gamma 4)
- gngt1 (guanine nucleotide binding protein (G protein), gamma transducing activity polypeptide 1)
- gng12 (guanine nucleotide binding protein (G protein), gamma 12)
- gngt2l (guanine nucleotide binding protein (G protein), gamma transducing activity polypeptide 2 like)
- gngt2 (guanine nucleotide binding protein (G protein), gamma transducing activity polypeptide 2)
- gng3 (guanine nucleotide binding protein (G protein), gamma 3)
- gng10 (guanine nucleotide binding protein (G protein), gamma 10)
- gng7 (guanine nucleotide binding protein (G protein), gamma 7)
- gng5 (guanine nucleotide binding protein (G protein), gamma 5)
